Organism: Homo sapiens
Source: Harmonizome dataset MotifMap Predicted Transcription Factor Targets
Set type: transcription factor
Association: target gene-transcription factor associations predicted using known transcription factor binding site motifs
Measurement: association by computational motif search

Genes (1):
MEIS1

Gene set: IRF1
interferon regulatory factor 1. IRF1 encodes interferon regulatory factor 1, a member of the interferon regulatory transcription factor (IRF) family. IRF1 serves as an activator of interferons alpha and beta transcription, and in mouse it has been shown to be required for double-stranded RNA induction of these genes. IRF1 also functions as a transcription activator of genes induced by interferons alpha, beta, and gamma. Further, IRF1 has been shown to play roles in regulating apoptosis and tumor-suppressoion. [provided by RefSeq, Jul 2008] (NCBI Entrez Gene Database, 3659)
